# Carisoprodol

Organism: Homo sapiens
Source: Harmonizome dataset CTD Gene-Chemical Interactions
Set type: chemical
Association: gene-chemical associations by manual literature curation
Measurement: association by literature curation

A carbamate ester that is the mono-N-isopropyl derivative of meprobamate (which is a significant metabolite). Carisoprodol interrupts neuronal communication within the reticular formation and spinal cord, resulting in sedation and alteration in pain perception. It is used as a muscle relaxant in the symptomatic treatment of musculoskeletal conditions associated with painful muscle spasm. (Chemical Entities of Biological Interest Ontology, CHEBI_3419)

Genes (4):
CYP2C19, GABRA1, GABRB2, GABRG2

Link: http://ctdbase.org/detail.go?type=chem&acc=D002328
